positive regulation of Fc receptor mediated stimulatory signaling pathway
Mus musculus, Gene Ontology annotations

Any process that increases the rate, frequency or extent of the Fc receptor mediated stimulatory signaling pathway.

Identifier: GO:0060369
Synonyms: positive regulation of Fc receptor mediated stimulatory signalling pathway
Parent terms: is a positive regulation of signal transduction; is a positive regulation of immune response; is a regulation of Fc receptor mediated stimulatory signaling pathway
Regulates: positively regulates Fc receptor mediated stimulatory signaling pathway
Child terms with annotated genes: positive regulation of Fc-gamma receptor signaling pathway involved in phagocytosis (1)
Aspect: biological process
Evidence codes: IBA biological aspect of ancestor; IEA electronic annotation; IGI genetic interaction; ISO sequence orthology

Genes annotated directly (6):
- Cd226 (CD226 antigen): involved in, IBA; IEA; ISO
- Lyn (Lyn proto-oncogene, Src family tyrosine kinase): involved in, ISO
- Ptprc (protein tyrosine phosphatase receptor type C): involved in, IGI with Ptprj (part of positive regulation of phagocytosis) PMID:18249142
- Ptprj (protein tyrosine phosphatase receptor type J): involved in, IGI with Ptprc (part of positive regulation of phagocytosis) PMID:18249142
- Rap1a (Rap1a member of RAS oncogene family): involved in, ISO; IEA
- Rapgef1 (Rap guanine nucleotide exchange factor (GEF) 1): involved in, ISO; IEA

Further genes annotated to more specific terms (1):
Appl2
